pattern specification process
Sus scrofa, Gene Ontology annotations

Any developmental process that results in the creation of defined areas or spaces within an organism to which cells respond and eventually are instructed to differentiate.

Identifier: GO:0007389
Parent terms: is a multicellular organismal process; part of multicellular organism development
Child terms with annotated genes: regionalization (136); segment specification (7); axis specification (34); specification of symmetry (41); embryonic pattern specification (30); cell fate commitment involved in pattern specification (2); neural plate pattern specification (2); specification of axis polarity (2); pattern specification involved in metanephros development (4)
Aspect: biological process
Evidence codes: IBA biological aspect of ancestor; IEA electronic annotation

Genes annotated directly: involved in, IEA (6):
CHRD, GLI2, LFNG, MFNG, RFNG, SHH

Genes annotated directly: involved in, IBA (9):
ACVR2A, ACVR2B, APC, APC2, CRAMP1, OSR1, OSR2, SMO, TBX5

Further genes annotated to more specific terms (142):
A0A8W4FHE4, ACVRL1, AIDA, APLNR, ASB2, ASCL1, ATP6AP2, BHLHE40, BHLHE41, BMP1, C1QA, C3, CCDC40, CDX1, CDX2, CDX4, CELSR1, CELSR2, CER1, CFAP52, CFAP53, CFC1, CNOT3, CRB2, DAW1,
DLL1, DLL4, DNAAF1, DNAAF11, DNAAF4, DNAI1, DOP1B, DSP, DVL1, DVL2, ENG, ENKUR, ERBB4, FOXB1, FOXC1, FOXC2, FOXD1, FOXH1, FOXJ1, GATA4, GREM1, HELT, HES1, HES2, HES3,
HES4, HES5, HES6, HES7, HEY1, HEY2, HEYL, HOXA3, HOXA4, HOXA5, HOXA7, HOXA9, HOXB3, HOXB4, HOXB5, HOXB6, HOXB7, HOXB8, HOXB9, HOXC4, HOXC5, HOXC6, HOXC9, HOXD3, HOXD4,
HOXD9, I3LUB6, IHH, IRX1, IRX2, IRX3, ISL1, KRIT1, LEFTY2, LHX1, LOC100524517, LRP2, MEF2C, MEIS2, MEIS3, MESP1, MESP2, MTF2, NANOG, NBL1, NEK8, NEUROG1, NKX3-1, NODAL, NOTCH1,
NPHP3, NRP1, NRP2, ODAD4, PIERCE2, PITX2, PKD2, PLD6, PLXNA2, PPP2R3A, PRICKLE1, RFX3, RIPPLY1, RIPPLY2, SEMA3C, SEMA3F, SFRP1, SIX2, SIX3, SMAD2, SMAD6, SSBP3, TAF10, TBX18, TBX20,
TDRD1, TDRD5, TDRD6, TDRD7, TDRKH, TIFAB, TIGD5, TLL1, TLL2, TMEM107, VANGL2, WNT1, WNT11, WNT2B, WNT5A, WNT7A, WT1
